# Rescinnamine Action Pathway

Organism: Rattus norvegicus
Source: SMPDB, Enrichment Map gene sets
Note: members projected from human orthologs

Genes (3):
Ace Agt Ren

Identifier: SMP0000155
